Organism: Homo sapiens
Source: Enrichr library PhenGenI Association 2021
Set type: genes mapped to variants associated with a trait
Resource: https://www.ncbi.nlm.nih.gov/gap/phegeni

Genes (32):
- ADAMTS2 (ADAM metallopeptidase with thrombospondin type 1 motif 2)
- AK9 (adenylate kinase 9)
- COPS5P1 (COP9 signalosome subunit 5 pseudogene 1)
- CWH43 (cell wall biogenesis 43 C-terminal homolog)
- DDRGK1 (DDRGK domain containing 1)
- DEPDC5 (DEP domain containing 5, GATOR1 subcomplex subunit)
- DNAAF9 (dynein axonemal assembly factor 9)
- DNASE2B (deoxyribonuclease 2 beta)
- EFCAB14 (EF-hand calcium binding domain 14)
- EN1 (engrailed homeobox 1)
- EPHA7 (EPH receptor A7)
- HIGD1AP4 (HIG1 hypoxia inducible domain family member 1A pseudogene 4)
- HLA-DQA1 (major histocompatibility complex, class II, DQ alpha 1)
- HLA-DQA2 (major histocompatibility complex, class II, DQ alpha 2)
- HLA-DRB1 (major histocompatibility complex, class II, DR beta 1)
- IFNL3 (interferon lambda 3)
- IFNL3P1 (interferon lambda 3 pseudogene 1)
- IFNL4 (interferon lambda 4 (gene/pseudogene))
- INSIG2 (insulin induced gene 2)
- ITPA (inosine triphosphatase)
- LINC00222 (long independently transcribed non-coding RNA 222)
- LINC00290 (long independently transcribed non-coding RNA 290)
- LINC02907 (long independently transcribed non-coding RNA 2907)
- MSRB1P1 (methionine sulfoxide reductase B1 pseudogene 1)
- MTCO3P1 (MT-CO3 pseudogene 1)
- NOTCH4 (notch receptor 4)
- OLFM1 (olfactomedin 1)
- PLIN3 (perilipin 3)
- RNA5SP173 (RNA, 5S ribosomal pseudogene 173)
- SCG2 (secretogranin II)
- SLC22A3 (solute carrier family 22 member 3)
- UOX (urate oxidase (pseudogene))

Gene list: Hepatitis C, Chronic
